Organism: Saccharomyces cerevisiae S288C
Source: Saccharomyces Genome Database phenotype annotations

Genes whose perturbation gives this phenotype (9):
- HIS1 (ATP phosphoribosyltransferase): unspecified, classical genetics PMID:17248619
- HIS4 (trifunctional histidinol dehydrogenase/phosphoribosyl-AMP cyclohydrolase/phosphoribosyl-ATP diphosphatase): unspecified, classical genetics PMID:2850465
- DFR1 (dihydrofolate reductase): null, classical genetics PMID:1427091
- ADE3 (trifunctional formate-tetrahydrofolate ligase/methenyltetrahydrofolate cyclohydrolase/methylenetetrahydrofolate dehydrogenase ADE3): null, homozygous diploid, mutation also blocks the ability to synthesize serine from glycine + formate PMID:328341
- HIS7 (imidazoleglycerol-phosphate synthase): null, classical genetics PMID:8366040
- HIS2 (histidinol-phosphatase): unspecified, classical genetics PMID:4329443
- HIS3 (imidazoleglycerol-phosphate dehydratase HIS3): null, classical genetics PMID:388424
- HIS6 (1-(5-phosphoribosyl)-5- ((5-phosphoribosylamino)methylideneamino)imidazole-4-carboxamide isomerase HIS6): unspecified, classical genetics PMID:9332345
- HIS5 (histidinol-phosphate transaminase): unspecified, classical genetics PMID:7044894

Phenotype: auxotrophy (histidine)
Parent terms: is a auxotrophy
